Organism: Danio rerio
Source: Alliance of Genome Resources disease annotations
Evidence codes: IEA electronic annotation

Associated genes (2):
- syne2a (spectrin repeat containing, nuclear envelope 2a): implicated via orthology, IEA based on SYNE2 (Hsa)
- syne2b (spectrin repeat containing, nuclear envelope 2b): implicated via orthology, IEA based on SYNE2 (Hsa)

Disease: autosomal dominant Emery-Dreifuss muscular dystrophy 5
An Emery-Dreifuss muscular dystrophy that has material basis in an autosomal dominant mutation of the SYNE2 gene on chromosome 14q23.2.
Identifier: DOID:0070250
Synonyms: EDMD5; Emery-Dreifuss muscular dystrophy 5; SYNE2-related condition
Parent terms: is a autosomal dominant disease; is a Emery-Dreifuss muscular dystrophy
